# histone H4 acetyltransferase activity

Organism: Gallus gallus
Source: Gene Ontology annotations
Aspect: molecular function
Evidence codes: IBA biological aspect of ancestor; IEA electronic annotation; ISS sequence or structural similarity

Catalysis of the reaction: acetyl-CoA + histone H4 = CoA + acetyl-histone H4.

Genes annotated directly (3):
- ING3 (inhibitor of growth family member 3): contributes to, IEA; ISS
- NAA40 (N(alpha)-acetyltransferase 40, NatD catalytic subunit): enables, IEA; IBA
- USP22 (ubiquitin specific peptidase 22): contributes to, IEA

Genes annotated directly: enables, IEA (5):
A0A8V0X885, ATF2, NAA60, NAA50, EP300

Further genes annotated to more specific terms (8):
A0A8V0X4Y2, BRD1, BRPF1, BRPF3, ING4, JADE1, KAT6A, MEAF6

Identifier: GO:0010485
Synonyms: H4 histone acetylase activity; H4 histone acetyltransferase activity
Parent terms: is a histone acetyltransferase activity
Child terms with annotated genes: histone H4K5 acetyltransferase activity (9); histone H4K8 acetyltransferase activity (9); histone H4K12 acetyltransferase activity (8); histone H4K16 acetyltransferase activity (4)
